Organism: Homo sapiens
Source: DSigDB
Evidence: PubChem bioassay activity

Targets (12):
- AR (androgen receptor): Ratio Potency (uM) 3.37801 uM; Potency 4.2163 uM; AR Potency (uM) 5.73149 uM; Potency 8.4852 uM
- ESR1 (estrogen receptor 1): Potency 4.2485 uM; Ratio Potency (uM) 4.2485 uM
- FEN1 (flap structure-specific endonuclease 1): Potency 17.7828 uM
- GLS (glutaminase): Potency 15.8489 uM
- HTT (huntingtin): Potency 3.9811 uM
- KMT2A (lysine methyltransferase 2A): Potency 63.0957 uM
- NR1H4 (nuclear receptor subfamily 1 group H member 4)
- NR3C1 (nuclear receptor subfamily 3 group C member 1): Potency 3.0107 uM; Ratio Potency (uM) 3.18904 uM
- POLK (DNA polymerase kappa): Potency 10.0 uM; Potency 39.8107 uM
- PPARD (peroxisome proliferator activated receptor delta)
- TDP1 (tyrosyl-DNA phosphodiesterase 1): Potency 0.2818 uM; Potency 0.1884 uM; Potency 0.335 uM
- USP1 (ubiquitin specific peptidase 1): Potency 44.6684 uM

Compound: pirarubicin
